# PMC9036065-Table8.XLSX-SP42 Vs LP42 Up-Targets

Organism: Homo sapiens
Source: Enrichr library Rummagene signatures
Set type: gene sets mined from supplementary tables of open-access papers
Resource: https://rummagene.com/

Labelled up (42):
- B4GALNT2 (beta-1,4-N-acetyl-galactosaminyltransferase 2 (SID blood group))
- SEMA6C (semaphorin 6C)
- MORN4 (MORN repeat containing 4)
- ZSWIM8 (zinc finger SWIM-type containing 8)
- SMARCAL1 (SNF2 related chromatin remodeling annealing helicase 1)
- TMOD4 (tropomodulin 4)
- NDST2 (N-deacetylase and N-sulfotransferase 2)
- CDC42SE1 (CDC42 small effector 1)
- ZBTB16 (zinc finger and BTB domain containing 16)
- CERS2 (ceramide synthase 2)
- MARVELD1 (MARVEL domain containing 1)
- SETDB1 (SET domain bifurcated histone lysine methyltransferase 1)
- PI4K2A (phosphatidylinositol 4-kinase type 2 alpha)
- GABPB2 (GA binding protein transcription factor subunit beta 2)
- ANXA9 (annexin A9)
- PRUNE1 (prune exopolyphosphatase 1)
- AVPI1 (arginine vasopressin induced 1)
- SFRP5 (secreted frizzled related protein 5)
- ZFYVE27 (zinc finger FYVE-type containing 27)
- BNIPL (BCL2 interacting protein like)
- MINDY1 (MINDY lysine 48 deubiquitinase 1)
- ZSCAN4 (zinc finger and SCAN domain containing 4)
- KCNJ5 (potassium inwardly rectifying channel subfamily J member 5)
- LYSMD1 (LysM domain containing 1)
- PPP1R16A (protein phosphatase 1 regulatory subunit 16A)
- MYOZ1 (myozenin 1)
- POFUT4 (protein O-fucosyltransferase 4)
- PIP5K1A (phosphatidylinositol-4-phosphate 5-kinase type 1 alpha)
- SYNPO2L (synaptopodin 2 like)
- USP54 (ubiquitin specific peptidase 54)
- TIPE2 (TNF alpha induced protein 8 like 2)
- NPPC (natriuretic peptide C)
- SEC24C (SEC24 homolog C, COPII component)
- IGF2BP1 (insulin like growth factor 2 mRNA binding protein 1)
- VPS72 (vacuolar protein sorting 72 homolog)
- SNF8 (SNF8 subunit of ESCRT-II)
- GIP (gastric inhibitory polypeptide)
- GPT (glutamic--pyruvic transaminase)
- CAMK2G (calcium/calmodulin dependent protein kinase II gamma)
- CHCHD1 (coiled-coil-helix-coiled-coil-helix domain containing 1)
- ARHGAP32 (Rho GTPase activating protein 32)
- HOGA1 (4-hydroxy-2-oxoglutarate aldolase 1)

Study: PMC9036065
